# ribonuclease MRP complex

Organism: Candida albicans SC5314
Source: Gene Ontology annotations
Aspect: cellular component
Evidence codes: IBA biological aspect of ancestor; IEA electronic annotation

A ribonucleoprotein complex that contains an RNA molecule of the snoRNA family, and cleaves the rRNA precursor as part of rRNA transcript processing. It also has other roles: In S. cerevisiae it is involved in cell cycle-regulated degradation of daughter cell-specific mRNAs, while in mammalian cells it also enters the mitochondria and processes RNAs to create RNA primers for DNA replication.

Genes annotated directly (1):
- CAALFM_C112480WA (uncharacterized protein): part of, IEA; IBA

Genes annotated directly: part of, IBA (5):
CAALFM_CR03200CA RMP1 CAALFM_C400740WA POP4 POP3

Identifier: GO:0000172
Synonyms: ribonuclease mitochondrial RNA processing complex; RNase MRP complex
Parent terms: is a sno(s)RNA-containing ribonucleoprotein complex; is a endoribonuclease complex
